Organism: Homo sapiens
Source: Enrichr library Rummagene signatures
Set type: gene sets mined from supplementary tables of open-access papers
Resource: https://rummagene.com/

Labelled down (37):
SHC1, RFX5, PIM1, TRIB1, PRDM16, NUP85, TRIM31, SIRT6, OTX1, PLA2G10, HMGA1, SMARCD2, MYBL2, PARP10, PSMB10, HSF1, SRCAP, ZFHX3, TARBP2, WDR77, INPPL1, TOB2, PPRC1, RPS2, RBPJ,
OTUD7B, NPAS2, IRF7, ZBTB7A, PINK1, SETD7, ZMIZ2, SLC9A1, JUN, PSMD3, NOS1, HIF1A

Gene list: PMC6547541-13059 2019 1713 MOESM2 ESM.xlsx-Deg DN-Unnamed 26
Study: PMC6547541
